Set: PMC3977183-supp M113.032136 mcp.M113.032136-3.pdf-2-NR3C1 NR3C1
Species: Homo sapiens
Database: Enrichr library Rummagene transcription factors
Study: PMC3977183
Set type: gene sets mined from supplementary tables of open-access papers
Resource: https://rummagene.com/

Genes (36):
- NRG1 (neuregulin 1)
- NSFL1C (NSFL1 cofactor)
- NTN4 (netrin 4)
- NTRK1 (neurotrophic receptor tyrosine kinase 1)
- NXPH1 (neurexophilin 1)
- OCIAD1 (OCIA domain containing 1)
- OPCML (opioid binding protein/cell adhesion molecule like)
- PDE2A (phosphodiesterase 2A)
- PDE3A (phosphodiesterase 3A)
- PDE4D (phosphodiesterase 4D)
- PDE5A (phosphodiesterase 5A)
- PDK1 (pyruvate dehydrogenase kinase 1)
- PDXP (pyridoxal phosphatase)
- PFDN5 (prefoldin subunit 5)
- PIK3CG (phosphatidylinositol-4,5-bisphosphate 3-kinase catalytic subunit gamma)
- PKM (pyruvate kinase M1/2)
- PLA2G2A (phospholipase A2 group IIA)
- PLAUR (plasminogen activator, urokinase receptor)
- PLXNC1 (plexin C1)
- POR (cytochrome p450 oxidoreductase)
- PPIF (peptidylprolyl isomerase F)
- PPP3CA (protein phosphatase 3 catalytic subunit alpha)
- PPP3R1 (protein phosphatase 3 regulatory subunit B, alpha)
- PRKAA2 (protein kinase AMP-activated catalytic subunit alpha 2)
- PRKAB2 (protein kinase AMP-activated non-catalytic subunit beta 2)
- PRKAG1 (protein kinase AMP-activated non-catalytic subunit gamma 1)
- PRKCA (protein kinase C alpha)
- PRKCI (protein kinase C iota)
- PRKCQ (protein kinase C theta)
- PRKCZ (protein kinase C zeta)
- PRL (prolactin)
- PRLR (prolactin receptor)
- PROC (protein C, inactivator of coagulation factors Va and VIIIa)
- PROS1 (protein S)
- PRSS27 (serine protease 27)
- PSMD7 (proteasome 26S subunit, non-ATPase 7)
